# breath

Organism: Homo sapiens
Source: Harmonizome dataset GeneRIF Biological Term Annotations
Set type: biological term
Association: gene-biological term associations from literature-supported statements describing functions of genes
Measurement: association by literature curation

Genes (18):
- MMP9 (matrix metallopeptidase 9)
- CXCL8 (C-X-C motif chemokine ligand 8)
- CCL11 (C-C motif chemokine ligand 11)
- CYP2C9 (cytochrome P450 family 2 subfamily C member 9)
- LCT (lactase)
- IL4 (interleukin 4)
- TNF (tumor necrosis factor)
- PTGS2 (prostaglandin-endoperoxide synthase 2)
- IL6 (interleukin 6)
- BIRC5 (baculoviral IAP repeat containing 5)
- IL2 (interleukin 2)
- NPPB (natriuretic peptide B)
- CYP2D6 (cytochrome P450 family 2 subfamily D member 6 (gene/pseudogene))
- ALDH2 (aldehyde dehydrogenase 2 family member)
- VEGFA (vascular endothelial growth factor A)
- IL17A (interleukin 17A)
- ADH1B (alcohol dehydrogenase 1B (class I), beta polypeptide)
- IL10 (interleukin 10)
